RARG (retinoic acid receptor gamma)
Homo sapiens, ChEA3 tissue library, innate immunity

Content: genes co-expressed with the factor in samples of this tissue

Co-expressed genes (298):
SPRY2, PRAME, HMGA1, PHLDA1, RTL3, PCDHGA11, PTPN7, NTSR1, PAQR5, SLC20A1, DUSP6, CIMAP1C, INAVA, NBEAP3, DUXAP8, TBL2, CASS4, DUSP7, SATB2, ALG1L13P, SPA17, STK38L, SYNJ2, CYP19A1, TSC22D1,
POPDC3, MEF2D, ARAP3, NFYC, DUXAP9, PKP3, LA16C-60H5.7, RP11-496I2.5, PTGS1, KRT80, DMRT2, MAGEB2, SZT2, RP11-146E13.5, NDFIP2, XRCC1, IRGQ, LANCL3, GGTLC4P, AGT, PTH2, ZMPSTE24, MTND2P28, ZNF280A, OTX1,
APOC4-APOC2, NKX2-4, RFX8, CAP1, PRSS56, LASP1, RAVER1, CCL1, PTP4A3, ERCC1, HOXA1, SPNS2, UCN2, MB, ALOX5AP, PLEKHF1, RAC2, RASGRF1, NT5C1A, TRERF1, ITGA5, PACSIN2, APOC2, C3orf80, RPS6KA1,
DYNLT5, SLC68A2P, NBPF6, B4GALT3, SHOX2, XKRX, SPATA31H1, FCRLB, CSPG4P13, COL9A2, PKDCC, MYEOV, ABCC6, ZFP69B, SH3RF1, PINLYP, ROBO4, TUT7, VSIG2, SQLE, FOXE1, HMGA1P1, CTD-2620I22.2, SP1, CDK5RAP2,
XAGE1A, FOXJ3, NOMO1, INPP4B, WDR26, RP11-726G23.10, TMTC1, PRR32, LAT, RP1-39G22.4, XAGE1B, TRPM8, SLC12A6, CTSW, CDC42SE1, MBP, DOCK5, ADAMTS8, MICAL2, ITGB7, OLIG2, RGS13, TGFB1, CARNS1, CCL21,
CLDN5, HMGA1P5, BMP8B, TMEM158, NKX6-1, TMT1B, PRRC2A, MT-ND1, PTX4, ADAMTS15, BARX1, DLX3, BAG6, AL589743.1, DCAF12L1, SP9, KCNIP2, CHCHD4P4, CEP85, ATF6B, VAV3, NBPF4, RP11-144C9.1, C22orf42, CNIH4,
PPFIBP1, TIMM9P1, SLC17A7, ITPRIP, MID1IP1, CSPG4, USP2, KHDC4, OGG1, OCSTAMP, SLC45A3, IPCEF1, BRPF1, SRCAP, EGR2, CARD8, ADAM17, GNRHR2P1, NFATC3, TYK2, FGFRL1, PER2, PPP1R2P4, ARHGEF1, MED12,
LRTM2, MLXIPL, FBXL13, FBXO32, PDLIM7, MT-CO2, ERF, SEC16A, FAM86B3P, LSM12, ZYX, SMAP2, DLX4, SLC22A31, FOXL2, RP11-550F7.1, IL9R, TRIT1, PPCS, FAM91A3P, COL10A1, AVP, RPS3AP24, ATP8B2, ZNF697,
RP11-810D13.1, TRIB1, FBXO28, NOMO3, ZBTB7B, PPT1, SRPRA, ISM1, ZNF786, POM121, CDK20, TRAJ23, RP11-685B14.3, MT-ND4, ARHGAP30, ERMAP, ANKRD30BP1, EIF3D, NRGN, SLC75A1, MCFD2, OXCT2, MTSS1, CPNE2, TIMP1,
RP11-576N17.3, P3H1, FANCE, SLC20A2, STX1A, RPL32P3, SUN2, RP11-51F16.9, MT-ND2, KNOP1P1, TLN1, WT1, RP6-159A1.2, TWIST1, MZF1, LIMS1, CITED4, PPARD, GLUD2, GNG11, PDE1B, SH3BGRL3, TPM3, UCHL5, MTRR,
RP11-598P20.3, IGFN1, PDIA3P2, AC255361.1, TDO2, DAP, HSPB7, GTF3C1, UBE2V1, TIPE3, BRD2, MT-CYB, OR7E121P, HIVEP3, DRD5, CDH24, SHANK1, CTD-2302E22.5, CD6, MAP3K7CL, YBX1P1, KRR1, ABRACL, ZNF740, LINC02694,
MPZ, BCL2L12P1, TRAJ58, ADGRE4P, PLA2G12AP1, CTD-2200P10.1, STT3A, CFAP58, TRAJ61, GJB6, SHISAL2B, TRAJ56, CIB4, CES2, LRIF1, TSPY2, TRAJ57, CICP16, TRAJ54, RP11-564D11.3, RP4-725G10.4, TRAJ16, TRAJ13
